Phenotype: increased myocardial fiber size
Species: Mus musculus
Database: Mouse Genome Informatics, Mammalian Phenotype annotations of single-gene genotypes
Description: increased size of the terminally differentiated, non-proliferative, cardiac muscle fibers, the multinucleated muscle cells of the heart
Identifier: MP:0004564
Synonyms: cardiomyocyte hypertrophy; enlarged adult cardiomyocyte; enlarged myocardial fiber; enlarged myocardial fibre; increased adult cardiomyocyte size; increased myocardial fibre size
Parent terms: is a abnormal myocardial fiber size

Genes whose perturbation gives this phenotype (54):
- 1700021F13Rik (RIKEN cDNA 1700021F13 gene): 1700021F13Rik<em1Smoc>/1700021F13Rik<em1Smoc> PMID:36318802
- 3425401B19Rik (RIKEN cDNA 3425401B19 gene): 3425401B19Rik<em1Liyu>/3425401B19Rik<em1Liyu> PMID:38950288
- Adam17 (a disintegrin and metallopeptidase domain 17): Adam17<tm1Imx>/Adam17<tm1Imx> PMID:14499647
- Atpaf1 (ATP synthase mitochondrial F1 complex assembly factor 1): Atpaf1<em1Cya>/Atpaf1<em1Cya> PMID:34375736
- Cacna1c (calcium channel, voltage-dependent, L type, alpha 1C subunit): Cacna1c<tm1Itl>/Cacna1c<tm1Itl> PMID:21216955; Cacna1c<tm1.1Wac>/Cacna1c<tm1.1Wac> PMID:24218620
- Cmtm3 (CKLF-like MARVEL transmembrane domain containing 3): Cmtm3<em1Wlh>/Cmtm3<em1Wlh> PMID:37229825
- Csrp2 (cysteine and glycine-rich protein 2): Csrp2<tm1Rawe>/Csrp2<tm1Rawe> PMID:18713466
- Csrp3 (cysteine and glycine-rich protein 3): Csrp3<tm1Crni>/Csrp3<tm1Crni> PMID:18713466
- Cyp11b2 (cytochrome P450, family 11, subfamily b, polypeptide 2): Cyp11b2<tm2Hsk>/Cyp11b2<tm2Hsk> PMID:18039983
- Dnm1l (dynamin 1-like): Dnm1l<Py>/Dnm1l<+> PMID:20585624
- Dusp14 (dual specificity phosphatase 14): Dusp14<em1Lyg>/Dusp14<em1Lyg> PMID:26891723
- Epo (erythropoietin): Epo<Tg(TAg/Epo)134.3LCPjr>/Epo<Tg(TAg/Epo)134.3LCPjr> PMID:12239150
- Esr2 (estrogen receptor 2 (beta)): Esr2<tm1Unc>/Esr2<tm1Unc> PMID:15375213
- Fam120b (family with sequence similarity 120, member B): Fam120b<em1Qqlg>/Fam120b<em1Qqlg> PMID:34339838
- Foxm1 (forkhead box M1): Foxm1<tm1.1Rhc>/Foxm1<tm1.1Rhc> PMID:15531365
- Gas2l3 (growth arrest-specific 2 like 3): Gas2l3<tm1d(EUCOMM)Hmgu>/Gas2l3<tm1d(EUCOMM)Hmgu> PMID:28698371
- Gata5 (GATA binding protein 5): Gata5<tm1.2Nemr>/Gata5<tm1.2Nemr> PMID:21633169
- Hbegf (heparin-binding EGF-like growth factor): Hbegf<tm1.1Mek>/Hbegf<tm1.1Mek> PMID:12621152
- Ier3 (immediate early response 3): Ier3<tm1Raku>/Ier3<tm1Raku> PMID:16166241
- Kcnj8 (potassium inwardly-rectifying channel, subfamily J, member 8): Kcnj8<em1Nich>/Kcnj8<+> PMID:30089727
- Klf15 (Kruppel-like transcription factor 15): Klf15<tm1Jain>/Klf15<tm1Jain> PMID:17438289
- Kras (Kras proto-oncogene, GTPase): Kras<tm1(Hras)Rdl>/Kras<tm1(Hras)Rdl> PMID:15864294
- Lama4 (laminin, alpha 4): Lama4<tm1Ktry>/Lama4<tm1Ktry> PMID:16204254
- Lamp2 (lysosomal-associated membrane protein 2): Lamp2<tm1Psa>/Lamp2<tm1Psa> PMID:28526246
- Lemd2 (LEM domain containing 2): Lemd2<em1Eno>/Lemd2<em1Eno> PMID:36377660
- Lep (leptin): Lep<ob>/Lep<ob> PMID:16394172
- Ltbp4 (latent transforming growth factor beta binding protein 4): Ltbp4<Gt(U3Cre)1Vmel>/Ltbp4<Gt(U3Cre)1Vmel> PMID:12208849
- Lztr1 (leucine-zipper-like transcriptional regulator, 1): Lztr1<tm1a(EUCOMM)Wtsi>/Lztr1<+> PMID:30442762
- Mir214 (microRNA 214): Mir214<tm1.1Eno>/Mir214<tm1.1Eno> PMID:22426211
- Mir503hg (Mir503, Mir351, and Mir322 host gene): Mir503hg<em1Jina>/Mir503hg<em1Jina> PMID:36929003
- Mlip (muscular LMNA-interacting protein): Mlip<tm1.1(cre)Dzw>/Mlip<tm1.1(cre)Dzw> PMID:26436652
- Mybpc3 (myosin binding protein C, cardiac): Mybpc3<tm2.1Lcrr>/Mybpc3<tm2.1Lcrr> PMID:19590044; Mybpc3<tm2.1Lcrr>/Mybpc3<+> PMID:19590044
- Myh10 (myosin, heavy polypeptide 10, non-muscle): Myh10<tm6(Myh9/GFP)Rsad>/Myh10<tm6(Myh9/GFP)Rsad> PMID:17519229
- Myh6 (myosin, heavy polypeptide 6, cardiac muscle, alpha): Myh6<tm1.1Jpsc>/Myh6<tm2Jse> PMID:24829265
- Myl2 (myosin, light polypeptide 2, regulatory, cardiac, slow): Myl2<tm2.1Chen>/Myl2<tm2.1Chen> PMID:22426213
- Mylk3 (myosin light chain kinase 3): Mylk3<tm1Jtst>/Mylk3<tm1Jtst> PMID:20943660; Mylk3<tm1Jtst>/Mylk3<+> PMID:20943660; Mylk3<tm1.1Hkas>/Mylk3<tm1.1Hkas> PMID:23095280
- Nebl (nebulette): Nebl<tm1.1Epu>/Nebl<tm1.1Epu> PMID:33861145
- Nek6 (NIMA (never in mitosis gene a)-related expressed kinase 6): Nek6<tm1Dgen>/Nek6<tm1Dgen> PMID:24763737
- Pla2g4a (phospholipase A2, group IVA (cytosolic, calcium-dependent)): Pla2g4a<tm1Jvb>/Pla2g4a<tm1Jvb> PMID:12808451
- Ptpn11 (protein tyrosine phosphatase, non-receptor type 11): Ptpn11<tm4.2Bgn>/Ptpn11<+> PMID:21339643
- Raf1 (Raf1 proto-oncogene, serine/threonine kinase): Raf1<tm1.1Bgn>/Raf1<+> PMID:21339642; Raf1<tm2.1Ara>/Raf1<tm2.1Ara> PMID:22826437
- Rreb1 (ras responsive element binding protein 1): Rreb1<em1Rtpl>/Rreb1<+> PMID:32938917
- Scn5a (sodium channel, voltage-gated, type V, alpha): Scn5a<tm1.1Iba>/Scn5a<+> PMID:30144447
- Sirt7 (sirtuin 7): Sirt7<tm1Evbo>/Sirt7<tm1Evbo> PMID:18239138
- Sod2 (superoxide dismutase 2, mitochondrial): Sod2<tm1(tetO-Sod2)Evbo>/Sod2<+> PMID:19293248
- Sos1 (SOS Ras/Rac guanine nucleotide exchange factor 1): Sos1<tm1.2Rak>/Sos1<+> PMID:21041952
- Synm (synemin, intermediate filament protein): Synm<tm1.1(KOMP)Vlcg>/Synm<tm1.1(KOMP)Vlcg> PMID:29247678
- Tbc1d25 (TBC1 domain family, member 25): Tbc1d25<Gt(IST10205D5)Tigm>/Y PMID:32210723
- Ttn (titin): Ttn<tm2.1Mgot>/Ttn<tm2.1Mgot> PMID:19679835; Ttn<tm2.1Hgra>/Ttn<tm2.1Hgra> PMID:25246556
- Uvrag (UV radiation resistance associated gene): Uvrag<Tn(pb-Act-RFP)1.100107015-HRAZhu>/Uvrag<Tn(pb-Act-RFP)1.100107015-HRAZhu> PMID:24081163
- Vav2 (vav guanine nucleotide exchange factor 2): Vav2<tm1Tnr>/Vav2<tm1Tnr> PMID:17202406
- Vegfa (vascular endothelial growth factor A): Vegfa<tm1Pec>/Vegfa<tm1Pec> PMID:10229225
- Xirp1 (xin actin-binding repeat containing 1): Xirp1<tm1Jl>/Xirp1<tm1Jl> PMID:17766470; Xirp1<tm1Jl>/Xirp1<+> PMID:17766470
- Xirp2 (xin actin-binding repeat containing 2): Xirp2<tm1Itl>/Xirp2<tm1Itl> PMID:20093629
